Phenotype: dorsal oblique muscle cell
Species: Drosophila melanogaster
Database: FlyBase phenotype annotations (phenotypic class, or the anatomical structure affected)
Description: Any muscle cell (FBbt:00005074) that is part of some dorsal oblique muscle (FBbt:00058300).
Identifier: FBbt:00000467
Parent terms: is a oblique muscle cell; is a larval internal muscle cell; part of dorsal oblique muscle
Child terms with annotated genes: prothoracic dorsal oblique muscle cell (3); mesothoracic dorsal oblique muscle cell (3); metathoracic dorsal oblique muscle cell (3); A1-7 dorsal oblique muscle cell (16); muscle cell of dorsal oblique muscle 1 (7); muscle cell of dorsal oblique muscle 2 (6); muscle cell of dorsal oblique muscle 3 (6); muscle cell of dorsal oblique muscle 4 (6)

Genes whose perturbation gives this phenotype (5):
- vn (vein): vn<10567> PMID:9334331
- insc (inscuteable): insc<P49> PMID:9450926
- htl (heartless): htl<80> (embryonic stage) PMID:9187139
- aos (argos): aos<Δ7> (ectopic, precursor) PMID:11944933; aos<Δ7> (ectopic) PMID:11944933
- numb (numb): numb<1> PMID:9428422

Further genes annotated to more specific terms (15):
ab Chro dpp Dr east fon hoip klar kn koi nau Poxm rho slou spdo
